intracellular water homeostasis
Arabidopsis thaliana, Gene Ontology annotations

A homeostatic process involved in the maintenance of a steady state level of water within a cell.

Identifier: GO:0009992
Synonyms: cellular water homeostasis
Parent terms: is a cell volume homeostasis; is a intracellular chemical homeostasis
Aspect: biological process
Evidence codes: IDA direct assay; IMP mutant phenotype

Genes annotated directly (3):
- AT5G46220 (transmembrane protein (DUF616)): acts upstream of or within, IMP PMID:25591940
- PKL (chromatin remodeling factor CHD3 (PICKLE)): acts upstream of or within, IMP PMID:15347788
- WAK2 (wall-associated kinase 2): acts upstream of or within, IDA PMID:16623892
